Gene set: histone locus body (GO:0035363)
Species: Drosophila melanogaster
Database: FlyEnrichr library GO Cellular Component 2018
Set type: genes annotated to a Gene Ontology cellular component

Genes (10):
- coil (coilin)
- FLASH (FLICE-associated huge protein)
- Lsm10 (Lsm10)
- Lsm11 (Lsm11)
- mute (muscle wasted)
- mxc (multi sex combs)
- Myc (Myc)
- Parp1 (Poly-(ADP-ribose) polymerase 1)
- Spt6 (Spt6)
- Sym (Symplekin)
